Organism: Mus musculus
Source: Gene Ontology annotations
Aspect: biological process
Evidence codes: IDA direct assay; IEA electronic annotation; IGI genetic interaction; IMP mutant phenotype; ISO sequence orthology

Genes annotated directly (8):
- Fbh1 (F-box DNA helicase 1): acts upstream of or within, ISO
- Mtch2 (mitochondrial carrier 2): acts upstream of or within, IMP (occurs in hematopoietic stem cell) PMID:26219591
- Nacc2 (nucleus accumbens associated 2, BEN and BTB (POZ) domain containing): involved in, IEA; ISO
- Pias4 (protein inhibitor of activated STAT 4): acts upstream of or within, IDA PMID:16816390
- Plscr1 (phospholipid scramblase 1): acts upstream of or within, IDA PMID:12509439
- Rad9a (RAD9 checkpoint clamp component A): acts upstream of or within, IGI with Atad5 (positively regulates intrinsic apoptotic signaling pathway in response to DNA damage) PMID:15983387; IMP (positively regulates intrinsic apoptotic signaling pathway in response to DNA damage) PMID:15983387
- Rps3 (ribosomal protein S3): involved in, IEA; ISO
- Skil (SKI-like proto-oncogene): acts upstream of or within, IMP (positively regulates intrinsic apoptotic signaling pathway in response to DNA damage) PMID:10811619

Further genes annotated to more specific terms (4):
Knl1 Rpl26 Steap3 Trp73

GO term: positive regulation of intrinsic apoptotic signaling pathway in response to DNA damage
Any process that activates or increases the frequency, rate or extent of intrinsic apoptotic signaling pathway in response to DNA damage.
Identifier: GO:1902231
Synonyms: up regulation of intrinsic apoptotic signaling pathway in response to DNA damage; up-regulation of intrinsic apoptotic signaling pathway in response to DNA damage; upregulation of intrinsic apoptotic signaling pathway in response to DNA damage
Parent terms: is a regulation of intrinsic apoptotic signaling pathway in response to DNA damage; is a positive regulation of intrinsic apoptotic signaling pathway
Regulates: positively regulates intrinsic apoptotic signaling pathway in response to DNA damage
Child terms with annotated genes: positive regulation of intrinsic apoptotic signaling pathway in response to DNA damage by p53 class mediator (4)
